TWF1
Homo sapiens, miEAA, miRTarBase mature

microRNAs (81):
hsa-miR-513a-3p, hsa-miR-4766-5p, hsa-miR-5589-3p, hsa-miR-206, hsa-miR-513c-3p, hsa-miR-7852-3p, hsa-miR-6073, hsa-miR-4760-5p, hsa-miR-491-3p, hsa-miR-107, hsa-miR-4755-5p, hsa-miR-363-3p, hsa-miR-377-3p, hsa-miR-5006-3p, hsa-miR-4724-3p, hsa-miR-142-3p, hsa-miR-561-3p, hsa-miR-6849-5p, hsa-miR-155-5p, hsa-miR-92a-3p, hsa-miR-519d-3p, hsa-miR-30a-5p, hsa-miR-556-3p, hsa-miR-383-5p, hsa-miR-7849-3p,
hsa-miR-32-3p, hsa-miR-18b-5p, hsa-miR-3681-5p, hsa-miR-548n, hsa-miR-18a-5p, hsa-miR-1252-3p, hsa-miR-25-3p, hsa-miR-214-3p, hsa-miR-30c-5p, hsa-miR-3606-3p, hsa-miR-5590-3p, hsa-miR-4699-3p, hsa-miR-5694, hsa-miR-1909-5p, hsa-miR-5681a, hsa-miR-302f, hsa-miR-103a-3p, hsa-miR-1303, hsa-miR-3977, hsa-miR-126-3p, hsa-miR-20b-5p, hsa-miR-5680, hsa-miR-216b-3p, hsa-miR-548k, hsa-miR-30e-5p,
hsa-miR-142-5p, hsa-miR-302c-3p, hsa-miR-223-3p, hsa-miR-6883-3p, hsa-miR-4762-3p, hsa-miR-577, hsa-miR-448, hsa-miR-92b-3p, hsa-miR-488-3p, hsa-miR-193b-3p, hsa-miR-4280, hsa-miR-30d-5p, hsa-miR-8054, hsa-miR-106b-5p, hsa-miR-17-5p, hsa-miR-548at-5p, hsa-miR-8061, hsa-miR-4735-3p, hsa-miR-20a-5p, hsa-miR-548av-5p, hsa-miR-8062, hsa-miR-367-3p, hsa-miR-3074-3p, hsa-miR-93-5p, hsa-miR-32-5p,
hsa-miR-30b-5p, hsa-miR-3162-3p, hsa-miR-6730-5p, hsa-miR-520f-3p, hsa-miR-4446-5p, hsa-miR-1-3p
